Organism: Rattus norvegicus
Source: miEAA, miRBase Seed family mature

microRNAs (2):
- rno-miR-192-3p
- rno-miR-3084b-3p

microRNA set: UGCCAGU
